Set: Christianson syndrome
Species: Homo sapiens
Database: Enrichr library Rare Diseases AutoRIF Gene Lists
Set type: genes associated with a disease
Resource: https://amp.pharm.mssm.edu/geneshot/

Genes (31):
MEF2C BDNF EHMT1 ZEB2 CASK MECP2 EP300 GAL KANSL1 APOE CBLIF CA4 GRIN2A BCR PRKN SLC9A9 MBD5 TCF4 HDAC5 CREBBP LRP1 ATRX HERC2 HDAC4 FHL1
UBE3A ADSL CA3 FOXG1 SLC9A6 CDKL5
